Organism: Homo sapiens
Source: miEAA, miRPathDB GO Molecular function mature

microRNAs (6):
- hsa-miR-100-5p
- hsa-miR-1296-5p
- hsa-miR-221-3p
- hsa-miR-2909
- hsa-miR-331-3p
- hsa-miR-361-5p

microRNA set: telomeric DNA binding
